Organism: Danio rerio
Source: Gene Ontology annotations
Aspect: molecular function
Evidence codes: IEA electronic annotation

Genes annotated directly (1):
- rrm1: enables, IEA

Further genes annotated to more specific terms (2):
rrm2, rrm2b

GO term: ribonucleoside-diphosphate reductase activity
Catalysis of the formation of 2'-deoxyribonucleoside diphosphate from ribonucleoside diphosphate, using either thioredoxin disulfide or glutaredoxin disulfide as an acceptor.
Identifier: GO:0061731
Synonyms: ribonucleoside 5'-diphosphate reductase activity; ribonucleotide diphosphate reductase activity
Parent terms: is a oxidoreductase activity, acting on CH or CH2 groups, disulfide as acceptor
Child terms with annotated genes: ribonucleoside-diphosphate reductase activity, thioredoxin disulfide as acceptor (3)
